# Distal Renal Tubular Acidosis 1

Organism: Rattus norvegicus
Source: Rat Genome Database disease ontology annotations
Evidence codes: ISO sequence orthology

Genes annotated directly (1):
- Slc4a1 (solute carrier family 4 member 1 (Diego blood group)): ISO from OMIM; ISO from ClinVar PMID:10403343; ISO from ClinVar PMID:10745622

Identifier: DOID:9004970
Synonyms: autosomal dominant distal renal tubular acidosis; autosomal dominant renal tubular acidosis; classic distal renal tubular acidosis; classic type RTA; distal renal tubular acidosis, dominant; distal type RTA, autosomal dominant
Parent terms: is a Distal Renal Tubular Acidosis
